positive regulation of anion channel activity (GO:1901529)
Homo sapiens, miEAA, GO Annotations indirect mature

microRNAs (14):
- hsa-miR-1-3p
- hsa-miR-129-5p
- hsa-miR-186-5p
- hsa-miR-21-5p
- hsa-miR-223-3p
- hsa-miR-34b-3p
- hsa-miR-378a-5p
- hsa-miR-451a
- hsa-miR-491-3p
- hsa-miR-495-3p
- hsa-miR-508-5p
- hsa-miR-873-5p
- hsa-miR-877-3p
- hsa-miR-9-3p
